positive regulation of interleukin-10 production
Canis lupus familiaris, Gene Ontology annotations

Any process that activates or increases the frequency, rate, or extent of interleukin-10 production.

Identifier: GO:0032733
Synonyms: positive regulation of IL-10 production; up regulation of interleukin-10 production; up-regulation of interleukin-10 production; upregulation of interleukin-10 production
Parent terms: is a positive regulation of cytokine production; is a regulation of interleukin-10 production
Regulates: positively regulates interleukin-10 production
Aspect: biological process
Evidence codes: IBA biological aspect of ancestor; IEA electronic annotation; ISS sequence or structural similarity

Genes annotated directly (3):
- CD40LG (CD40 ligand): involved in, ISS; IEA
- TIGIT (T cell immunoreceptor with Ig and ITIM domains): involved in, IBA; IEA
- TSLP (thymic stromal lymphopoietin): involved in, IBA; IEA

Genes annotated directly: involved in, IEA (17):
CD28 F2RL1 HMGB1 IL12B IL13 IL23A IL6 INAVA ISG15 PIBF1 PLCG2 PRKCZ PYCARD STAT3 SYK TLR4 TLR9
